Disease: Primary Cutaneous Anaplastic Large Cell Lymphoma
Species: Homo sapiens
Database: DisGeNET, all sources
UMLS: C1301362
Class: Neoplastic Process

Score 0.3 or more (2):
NPM1, TYK2

Score 0.1 to 0.3 (2):
- ALK (ALK receptor tyrosine kinase)
- TNFRSF8 (TNF receptor superfamily member 8)

Score below 0.1, mostly text-mined (20):
SATB1, ACSBG1, RAPH1, ACVRL1, CCND1, BCL2, CDKN1A, CCR8, ID2, IRF4, JUNB, MUC1, SLPI, ZAP70, SOCS3, TOX, SMUG1, FOXP3, SLC12A9, TSPYL2
